MIXL1 (Mix paired-like homeobox) (part 1 of 3)
Homo sapiens, GTRD 20.06

Method: at least one ChIP-seq meta-cluster of the factor in the promoter, -1000 to +100 bp from the transcription start site

Bound genes (7929):
A1BG, A1CF, AAAS, AADACP1, AADAT, AAR2, AARS1, AARS2, AARSD1, AASDH, AASS, AATBC, AATF, ABALON, ABCA17P, ABCA3, ABCA4, ABCA5, ABCB10, ABCB6, ABCB7, ABCC10, ABCC11, ABCC12, ABCC2,
ABCC3, ABCC4, ABCC6, ABCD3, ABCD4, ABCF1, ABHD11, ABHD12, ABHD13, ABHD16A, ABHD17A, ABHD18, ABHD5, ABITRAM, ABLIM3, ABR, ABRAXAS2, ABT1, ABTB3, AC002064.2, AC002128.2, AC002310.2, AC002310.4, AC002456.1, AC002470.1,
AC003102.1, AC004069.1, AC004233.1, AC004233.2, AC004832.4, AC004839.2, AC004908.2, AC005013.1, AC005224.1, AC005229.4, AC005280.1, AC005288.1, AC005332.4, AC005342.1, AC005394.1, AC005523.1, AC005540.1, AC005618.1, AC005696.1, AC005785.1, AC005828.4, AC005837.4, AC005920.1, AC005972.1, AC005972.3,
AC007250.1, AC007601.2, AC007638.1, AC007655.1, AC007663.3, AC007780.1, AC007991.3, AC008440.3, AC008443.4, AC008572.1, AC008592.2, AC008608.2, AC008686.1, AC008735.2, AC008738.1, AC009087.1, AC009093.4, AC009133.2, AC009133.4, AC009269.5, AC009403.2, AC009509.2, AC009570.1, AC009720.1, AC009902.3,
AC009961.1, AC010327.5, AC010336.1, AC010654.1, AC010761.5, AC010976.1, AC010997.3, AC011005.4, AC011445.2, AC011498.1, AC011815.1, AC012307.1, AC012313.9, AC012366.1, AC012368.1, AC012409.1, AC012615.1, AC013546.1, AC015468.3, AC015795.1, AC015802.4, AC015802.5, AC015813.1, AC015912.3, AC015967.1,
AC016405.2, AC016738.1, AC016773.1, AC016876.3, AC017083.1, AC017104.3, AC018653.1, AC018761.2, AC019197.1, AC020656.1, AC020931.1, AC022007.1, AC022146.2, AC022201.2, AC022400.4, AC022498.1, AC022509.4, AC022511.1, AC022706.1, AC022784.6, AC023906.3, AC025048.1, AC025165.4, AC025259.1, AC025283.2,
AC026191.1, AC026202.2, AC026202.3, AC026401.1, AC026401.2, AC026803.2, AC027277.2, AC027601.3, AC027644.3, AC027801.1, AC034102.3, AC048341.2, AC051619.8, AC063962.1, AC064807.3, AC067750.1, AC067930.1, AC068205.2, AC068675.1, AC068724.1, AC068831.6, AC073263.2, AC073389.1, AC073657.1, AC073957.1,
AC074044.1, AC074050.2, AC074286.1, AC074327.1, AC078802.1, AC078846.1, AC078850.2, AC078962.3, AC079174.1, AC079305.1, AC079414.3, AC079447.1, AC083843.2, AC083880.1, AC083900.1, AC084018.1, AC084082.1, AC084781.2, AC084871.1, AC087289.2, AC087477.3, AC090115.1, AC090229.1, AC090607.5, AC090791.1,
AC090826.2, AC090844.2, AC091979.2, AC092120.1, AC092143.2, AC092162.2, AC092279.1, AC092431.1, AC092675.2, AC092941.2, AC092944.1, AC093152.1, AC093512.1, AC093620.1, AC093627.3, AC093904.1, AC096745.2, AC096772.1, AC096920.1, AC097532.2, AC097641.2, AC098850.2, AC098934.4, AC099508.2, AC100835.1,
AC103952.1, AC104123.1, AC104506.1, AC104695.4, AC105429.1, AC106028.2, AC106874.1, AC107884.2, AC108134.2, AC108868.2, AC109309.1, AC109322.1, AC110769.2, AC111149.2, AC114401.1, AC116025.2, AC116036.2, AC117394.2, AC118658.1, AC118754.2, AC120024.1, AC120498.9, AC121761.2, AC125494.1, AC125613.1,
AC126763.1, AC126773.6, AC128709.1, AC129492.2, AC131159.1, AC131212.1, AC131235.3, AC131254.2, AC132872.1, AC133106.1, AC133550.3, AC133919.1, AC133919.2, AC134312.6, AC134349.1, AC135050.5, AC136475.5, AC136475.7, AC136624.1, AC137590.2, AC137630.3, AC138512.1, AC138932.2, AC139530.1, AC142472.1,
AC145207.2, AC145285.2, AC145285.3, AC211476.2, AC233280.1, AC233992.3, AC242426.2, AC242426.3, AC243571.2, AC244453.2, AC245014.1, AC245014.3, AC254629.1, AC254633.1, ACAA1, ACACA, ACACB, ACAD10, ACAD11, ACADM, ACADSB, ACAP1, ACAP2, ACAT1, ACBD3,
ACBD4, ACE2, ACE2-DT, ACHE, ACKR2, ACLY, ACO1, ACO2, ACOT1, ACOT11, ACOT13, ACOT6, ACOT7, ACOX2, ACOX3, ACP2, ACP3, ACSF2, ACSF3, ACSL3, ACSL4, ACSL6, ACSM1, ACSM2B, ACSS2,
ACTB, ACTG1, ACTL6B, ACTMAP, ACTN2, ACTN4, ACTR2, ACTR3, ACTR6, ACTR8, ACVR1, ACYP2, ADAM11, ADAM15, ADAM22, ADAM28, ADAM29, ADAMTS2, ADAMTS6, ADAMTS7P4, ADAP2, ADAR, ADARB1, ADAT1, ADAT2,
ADCK1, ADCK5, ADCY4, ADCY6, ADCY6-DT, ADCY7, ADCY9, ADD3, ADGRA3, ADGRB3, ADGRG6, ADGRG7, ADGRL1, ADH4, ADH5, ADH6, ADHFE1, ADIPOR2, ADK, ADNP, ADNP2, ADPGK, ADPRHL1, ADPRS, ADRA1D,
ADRM1, ADSS1, AEBP2, AF129408.1, AF213884.3, AFAP1, AFF1, AFG3L2, AFM, AFMID, AFP, AGAP1-IT1, AGFG1, AGGF1, AGK, AGK-DT, AGMAT, AGO1, AGO2, AGPAT3, AGPAT5, AGPS, AGPS-DT, AGRP, AGT,
AGTPBP1, AGXT, AHCTF1, AHDC1, AHI1, AHI1-DT, AHRR, AHSA2P, AIDA, AIF1, AIFM1, AIFM1P1, AIFM2, AIG1, AIMP2, AIRIM, AJ009632.2, AJUBA, AK6, AKAIN1, AKAP10, AKAP11, AKAP13, AKAP19, AKAP2,
AKAP3, AKAP8, AKIRIN1, AKIRIN2, AKR1A1, AKR1B10, AKR1C1, AKR1C3, AKR1C4, AKT1, AKT1S1, AL008718.2, AL008733.1, AL009181.1, AL021878.2, AL023806.1, AL023881.1, AL031123.2, AL031274.1, AL031275.1, AL031665.2, AL033504.1, AL033528.2, AL034349.1, AL034376.2,
AL034428.1, AL034548.1, AL049775.3, AL049836.1, AL050320.1, AL109811.4, AL109933.1, AL109945.1, AL110115.2, AL117378.2, AL117379.1, AL132711.1, AL132712.1, AL132801.1, AL133215.1, AL133396.2, AL133410.1, AL133551.1, AL136131.2, AL136301.1, AL136361.1, AL137802.2, AL138762.1, AL138831.1, AL138966.2,
AL139035.1, AL139099.4, AL139120.1, AL139230.1, AL139246.5, AL157400.3, AL157400.5, AL157813.1, AL158152.2, AL159153.1, AL160313.1, AL161668.1, AL161729.1, AL161937.1, AL161938.1, AL162595.2, AL163953.1, AL353708.1, AL353708.3, AL353747.2, AL354861.3, AL354892.1, AL354892.2, AL355075.3, AL355303.1,
AL355472.2, AL355482.1, AL355870.1, AL356309.1, AL356310.1, AL356652.1, AL356753.1, AL356859.1, AL357033.3, AL357140.2, AL357314.1, AL358115.1, AL358613.2, AL358933.1, AL359710.1, AL359878.1, AL359915.1, AL360012.1, AL360270.3, AL365436.2, AL390195.1, AL390719.2, AL392046.1, AL392089.1, AL392172.1,
AL442128.2, AL445190.1, AL445490.1, AL450344.3, AL450468.2, AL451007.2, AL451085.1, AL499627.1, AL513165.1, AL513211.1, AL583722.2, AL589990.1, AL590787.1, AL591845.1, AL592402.1, AL592464.1, AL592494.2, AL596094.1, AL627171.1, AL645608.1, AL645941.3, AL731684.1, AL732314.6, AL807740.1, AL807757.2,
ALAD, ALAS1, ALB, ALCAM, ALDH18A1, ALDH1A1, ALDH1B1, ALDH1L1, ALDH3A2, ALDH3B1, ALDH7A1, ALDH9A1, ALDOA, ALDOC, ALG1, ALG10, ALG10B, ALG11, ALG12, ALG13, ALG1L1P, ALG3, ALG5, ALG9, ALKBH1,
ALKBH2, ALKBH3, ALKBH5, ALKBH7, ALMS1, ALOX12P2, ALOXE3, ALPK1, ALYREF, AMACR, AMBP, AMBRA1, AMD1, AMDHD1, AMDHD2, AMER1, AMN1, AMOTL2, AMPD2, AMT, ANAPC11, ANAPC13, ANAPC15, ANAPC16, ANAPC2,
ANAPC4, ANAPC5, ANAPC7, ANG, ANGEL1, ANGEL2, ANGPTL1, ANGPTL8, ANKDD1B, ANKEF1, ANKFN1, ANKIB1, ANKRA2, ANKRD1, ANKRD10, ANKRD11, ANKRD17, ANKRD20A5P, ANKRD24, ANKRD31, ANKRD34C-AS1, ANKRD36B, ANKRD40, ANKRD44, ANKRD54,
ANKRD55, ANKRD55-AS1, ANKRD6, ANKRD65, ANKS4B, ANKUB1, ANO10, ANO3, ANO6, ANP32B, ANXA10, ANXA11, ANXA2, ANXA5, AOC4P, AOPEP, AP000347.2, AP000769.2, AP000842.1, AP000894.4, AP001062.2, AP001107.5, AP001160.3, AP001178.1, AP001178.3,
AP001267.2, AP001432.1, AP001453.1, AP001469.3, AP001781.1, AP001880.2, AP001972.4, AP002383.2, AP002433.1, AP002478.2, AP002761.2, AP002761.4, AP003031.1, AP003068.1, AP003119.3, AP003128.1, AP003306.1, AP003419.3, AP005120.1, AP1AR, AP1B1, AP1G2, AP1M1, AP1S2, AP2A2,
AP2B1, AP3B1, AP3B2, AP3S1, AP3S2, AP4M1, AP5Z1, APBA1, APBB2, APC2, APEH, APEX1, API5, APLF, APLP2, APMAP, APOA1, APOA2, APOB, APOBEC1, APOC1, APOC2, APOC3, APOE, APOF,
APOH, APOL2, APOL6, APOLD1, APPBP2, APPL2, APTR, APTX, AQP7, AQR, ARB2A, AREL1, ARF3, ARF4, ARF5, ARFGAP1, ARFGAP2, ARFGEF2, ARFGEF3, ARFIP2, ARFRP1, ARG1, ARHGAP11B-DT, ARHGAP18, ARHGAP21,
ARHGAP22, ARHGAP4, ARHGAP40, ARHGAP42-AS1, ARHGAP45, ARHGEF1, ARHGEF10L, ARHGEF11, ARHGEF12, ARHGEF16, ARHGEF17, ARHGEF2, ARHGEF2-AS1, ARHGEF25, ARHGEF39, ARID1A, ARID1B, ARID2, ARID3B, ARID4B, ARID5B, ARL14EP, ARL16, ARL17A, ARL4D,
ARL6IP4, ARL6IP5, ARL8B, ARMC12, ARMC2, ARMC5, ARMC7, ARMCX5, ARMCX5-GPRASP2, ARMH1, ARMH3, ARNT, ARPC3, ARPC5L, ARRDC1-AS1, ARRDC2, ARRDC3, ARRDC3-AS1, ARSB, ARSF, ARSG, ARSK, ART4, ARTN, ARV1,
ARX, ASB1, ASB10, ASB13, ASB4, ASB6, ASCC1, ASF1A, ASGR1, ASGR2, ASPH, ASPHD1, ASPSCR1, ASXL1, ASXL2, ATAD2, ATAD2B, ATAD5, ATF1, ATF3, ATF4, ATF5, ATF6, ATF6-DT, ATF7-NPFF,
ATF7IP, ATF7IP2, ATG10, ATG12, ATG14, ATG16L1, ATG2A, ATG3, ATG4B, ATG5, ATG7, ATIC, ATL2, ATN1, ATOH8, ATOSA, ATOSB, ATP13A1, ATP13A3, ATP13A4, ATP1A1, ATP1A1-AS1, ATP23, ATP2A2, ATP2C1,
ATP5F1A, ATP5F1B, ATP5F1E, ATP5MC2, ATP5MC3, ATP5MF, ATP5MF-PTCD1, ATP5MJ, ATP5MK, ATP5PB, ATP5PF, ATP6V0A1, ATP6V0B, ATP6V0CP3, ATP6V0D1-DT, ATP6V1B2, ATP6V1C1, ATP6V1G1, ATP6V1G2, ATP6V1G2-DDX39B, ATP6V1H, ATP7B, ATP8B1-AS1, ATP9B, ATR,
ATRAID, ATRN, ATRX, ATXN1, ATXN2, ATXN2L, ATXN7L1, ATXN7L3, AUNIP, AUP1, AURKA, AURKAIP1, AURKB, AUTS2, AVIL, AVL9, AVPI1, AXIN2, AZGP1, AZIN1, B3GALT9, B3GAT3, B3GNT5, B4GALNT1, B4GALNT4,
B4GALT1, B4GALT4, B4GALT5, B4GALT7, B9D2, BACC1, BACE1, BAG6, BAHCC1, BAIAP2, BAIAP2-DT, BAIAP2L2, BAK1, BAMBI, BANP, BARD1, BARHL1, BASP1, BATF2, BAZ1B, BAZ2A, BBC3, BBLN, BBOF1, BBOX1,
BBS1, BBS4, BBS7, BBS7-DT, BBX, BCAP29, BCAP31, BCAR1, BCAR3, BCAS1, BCAS2, BCAS3, BCAS4, BCAT1, BCAT2, BCDIN3D, BCKDHA, BCKDK, BCL2L11, BCL2L13, BCL6, BCL7B, BCL7C, BCLAF1, BCORL1,
BCYRN1, BDH2, BDNF, BDP1, BECN1, BEND3, BEND6, BEST3, BET1, BEX1, BFAR, BFSP1, BHLHA15, BHLHE40, BICDL1, BICRA, BICRA-AS2, BIRC5, BISPR, BIVM, BKGD, BLM, BLOC1S2, BLOC1S3, BLOC1S5,
BLOC1S5-TXNDC5, BLTP3B-DT, BLVRA, BMERB1, BMF, BMP2K, BMPER, BMPR1A, BMS1, BMS1P4, BMS1P4-AGAP5, BNIP1, BNIP2, BNIP3L, BOD1, BOD1L1, BOLA1, BORA, BPGM, BPHL, BPIFB1, BPIFB2, BPNT1, BPTF, BRAP,
BRCA1, BRD10, BRD2, BRD3, BRD8, BRD9, BRD9P1, BRF1, BRF2, BRI3, BRI3BP, BRIP1, BRIX1, BRK1, BRME1, BRMS1, BRMS1L, BROX, BRPF3, BRWD3, BSN-DT, BST2, BTBD1, BTBD10, BTBD16,
BTBD18, BTF3L4, BTG1, BTG3, BTN2A1, BTRC, BUB1B, BUB3, BUD13, BUD13-DT, BUD23, BUD31, BX284668.6, BX323046.1, BZW1, BZW1-AS1, BZW2, C10orf143, C10orf88, C10orf88B, C10orf90, C11orf65, C11orf68, C12orf43, C12orf57,
C12orf75, C12orf76, C14orf93, C15orf40, C16orf95, C16orf95-DT, C17orf114, C17orf75, C18orf54, C19orf12, C19orf44, C19orf53, C19orf73, C1D, C1orf52, C1orf53, C1QTNF1, C1QTNF1-AS1, C1QTNF6, C1RL, C1S, C2, C22orf46P, C2CD2, C2CD5,
C2orf15, C2orf42, C2orf76, C3, C3orf38, C4BPA, C4BPB, C4orf36, C5, C5AR1, C5orf15, C5orf63, C6, C6orf118, C6orf120, C6orf47, C6orf89, C7orf25, C8A, C8B, C8orf33, C8orf82, C9, C9orf163, C9orf43,
CA13, CA2, CA5A, CA8, CAAP1, CABIN1, CABLES1, CABLES2, CABP1, CACFD1, CACHD1, CACNA1D, CACNG2, CADM1, CADM2, CADPS, CALB1, CALCOCO1, CALD1, CALM1, CALML4, CALR, CALR3, CAMK1, CAMK2B,
CAMKMT, CAMLG, CAMSAP1, CAP1, CAPG, CAPN1, CAPN1-AS1, CAPNS1, CAPRIN1, CAPZA1, CAPZA2, CAPZB, CARD10, CARD19, CARD8, CARMIL1, CARMIL2, CARNMT1, CARS2, CASC3, CASK, CASKIN2, CASP10, CASP2, CASP3,
CASP4, CASP8, CASP9, CASTOR3P, CASZ1, CATSPER2P1, CATSPERB, CATSPERD, CATSPERG, CBFA2T2, CBLL1, CBLN3, CBR1, CBS, CBX2, CBX3, CBX4, CBX5, CBX7, CBY1, CC2D1A, CCAR1, CCAR2, CCDC102B, CCDC107,
CCDC110, CCDC112, CCDC117, CCDC122, CCDC125, CCDC127, CCDC138, CCDC142, CCDC144CP, CCDC144NL, CCDC146, CCDC150, CCDC159, CCDC162P, CCDC163, CCDC170, CCDC171, CCDC174, CCDC18, CCDC191, CCDC192, CCDC198, CCDC25, CCDC38, CCDC42,
CCDC47, CCDC51, CCDC57, CCDC59, CCDC6, CCDC69, CCDC7, CCDC77, CCDC83, CCDC85A, CCDC86, CCDC86P2, CCDC87, CCDC88A, CCDC88B, CCDC88C, CCDC88C-DT, CCDC9, CCDC92, CCDC92B, CCDC97, CCHCR1, CCL15, CCL27, CCL3-AS1,
CCM2, CCN2, CCNB2, CCNB3, CCNC, CCND1, CCNDBP1, CCNE2, CCNG1, CCNG2, CCNH, CCNJL, CCNL1, CCNL2, CCNYL1, CCP110, CCR9, CCS, CCSAP, CCT2, CCT3, CCT4, CCT6B, CCT7, CCT8,
CCZ1, CCZ1B, CD14, CD247, CD2BP2, CD300LG, CD302, CD55, CD59, CD63, CD63-AS1, CD68, CD70, CD8A, CD99, CD99P1, CDAN1, CDC14A, CDC16, CDC20, CDC20-DT, CDC25B, CDC26, CDC27, CDC37L1,
CDC37L1-DT, CDC40, CDC42EP4, CDC42EP5, CDC42P1, CDC42SE1, CDC42SE2, CDC5L, CDC6, CDC73, CDCA2, CDCA5, CDCA7, CDCA8, CDCP2, CDH12, CDH13-AS2, CDH23, CDH24, CDH9, CDHR2, CDIP1, CDIPT, CDIPTOSP, CDK1,
CDK11A, CDK11B, CDK12, CDK13, CDK14, CDK16, CDK17, CDK19, CDK2, CDK4, CDK5RAP1, CDK5RAP2, CDK6, CDK6-AS1, CDKAL1, CDKL3, CDKL4, CDKN1A, CDKN1B, CDKN2C, CDKN3, CDON, CDRT15P3, CDS2, CDV3,
CEACAM16-AS1, CEBPB, CEBPB-AS1, CEBPZOS, CELF1, CELSR1, CEMIP2, CEMP1, CENPB, CENPL, CENPO, CENPP, CENPQ, CENPS, CENPS-CORT, CENPT, CENPU, CEP104, CEP112, CEP120, CEP15, CEP162, CEP170, CEP192, CEP250,
CEP290, CEP295, CEP350, CEP55, CEP63, CEP70, CEP76, CEP95, CEP97, CEPT1, CERS4, CERS6, CES1, CES2, CES3, CETN3, CETN3-AS1, CFAP126, CFAP20, CFAP276, CFAP36, CFAP410, CFAP418, CFAP52, CFAP54,
CFAP65, CFAP68, CFAP69, CFAP70, CFAP74, CFAP97P1, CFB, CFDP1, CFHR4, CFI, CFL1, CGGBP1, CGN, CGRRF1, CHAMP1, CHCHD1, CHCHD10, CHCHD3, CHCHD5, CHCT1, CHD1L, CHD2, CHD3, CHD6, CHD8,
CHD9, CHD9NB, CHDH, CHEK1, CHEK2, CHI3L2, CHILL1, CHIT1, CHLSN, CHMP4A, CHMP4B, CHMP6, CHN2, CHP1, CHRAC1, CHRNA4, CHRNA7, CHST15, CHST9, CHSY1, CHTOP, CHUK, CHURC1, CHURC1-FNTB, CIAO2A,
CIAO2B, CIAO3, CIB4, CIDEC, CIDECP1, CILK1, CIMAP3, CIMIP5, CIP2A, CIPC, CIRBP, CISD1, CISD2, CISD3, CISTR, CIT, CITED2, CITED4, CIZ1, CKAP2L, CKAP5, CKLF, CKLF-CMTM1, CKMT2-AS1, CKS1B,
CLASP1, CLASP2, CLCF1, CLCN3, CLCN5, CLCN7, CLDN1, CLDN14, CLDN14-AS1, CLDN16, CLDN7, CLDND2, CLEC12B, CLEC16A, CLGN, CLIC1, CLIP2, CLK1, CLK3, CLK4, CLN3, CLN5, CLNS1A, CLOCK, CLP1,
CLPB, CLPTM1L, CLU, CLUH, CLUL1, CLYBL, CMC2, CMPK1, CMTM3, CMTM8, CMTR1, CMTR2, CNBD2, CNBP, CNEP1R1, CNIH1, CNIH3, CNIH4, CNKSR3, CNNM2, CNOT10, CNOT3, CNOT8, CNPPD1, CNPY2,
CNPY4, CNTD1, CNTNAP5, CNTNAP5-DT, CNTRL, CNTROB, COA1, COA3, COA5, COA7, COASY, COG1, COG2, COG3, COIL, COL16A1, COL18A1-AS2, COL4A3, COLEC11, COMMD1, COMMD2, COMMD3, COMMD4, COMMD5, COMMD6,
COMMD9, COMT, COMTD1, COPA, COPE, COPS2, COPS3, COPS4, COPS6, COPS7A, COPS7B, COPS8, COPS8-DT, COPS9, COPZ1, COQ10A, COQ4, COQ5, COQ7, COQ7-DT, CORO1A, CORO1B, CORO2A, COTL1, COX10,
COX10-DT, COX11, COX15, COX16, COX4I1, COX7A2, COX7B, COX7C, COX8A, COXFA4L3, CP, CPA3, CPB2, CPB2-AS1, CPD, CPE, CPEB2, CPED1, CPLX2, CPNE1, CPNE8, CPQ, CPSF1, CPSF1P2, CPSF4,
CPSF7, CPT1B, CPT2, CPVL, CPXM2, CRACD, CRADD, CRBN, CREBL2, CREBRF, CRELD2, CREM, CRHR1, CRIM1, CRIM1-DT, CRIP1, CRIPT, CRIPTO, CRK, CRLS1, CROCCP2, CRPPA, CRY1, CRYBG1, CRYGC,
CRYGS, CRYL1, CRYM, CRYZ, CS, CSAD, CSDE1, CSGALNACT1-AS1, CSGALNACT2, CSGALNACT2-DT, CSMD3, CSNK2B, CST5, CST9, CSTF1, CSTF3, CSTF3-DT, CSTPP1, CTBP1, CTCF, CTDSP1, CTHRC1, CTNNA1, CTNNA1-AS1, CTNNB1,
CTNNBIP1, CTNNBL1, CTNND1, CTNS, CTR9, CTRB2, CTSA, CTSB, CTSD, CTSH, CTTN, CTU2, CTXN2, CUEDC1, CUEDC2, CUL2, CUL4A, CUL7, CUL9, CWC15, CWC25, CWF19L1, CWF19L2, CXCL17, CXXC1,
CXXC5, CYB561A3, CYB561D1, CYB5A, CYB5B, CYB5D2, CYB5R4, CYBC1, CYCS, CYGB, CYP17A1, CYP1B1-AS1, CYP20A1, CYP2D6, CYP3A43, CYP4A11, CYP4F11, CYP4F12, CYP4F33P, CYP4V2, CYP4X1, CYP51A1, CYP51A1-AS1, CYP7A1, CYP8B1,
CYREN, CYTH1, CYTH2, DAAM1, DAB1, DAB2, DAGLA, DAGLB, DALRD3, DAPK2, DARS1-AS1, DARS2, DBF4, DBF4B, DBI, DBIL5P, DBNL, DCAF1, DCAF11, DCAF16, DCAF6, DCAKD, DCBLD2, DCDC1, DCLRE1A,
DCLRE1C, DCP1A, DCP1B, DCPH1, DCTD, DCTN4, DCTN5, DCTN6, DCTN6-DT, DCTPP1, DCUN1D2, DCUN1D4, DCUN1D5, DDAH2, DDB1, DDHD1, DDHD1-DT, DDI2, DDIAS, DDIT3, DDIT4, DDOST, DDX1, DDX11L10, DDX11L5,
DDX17, DDX18, DDX19B, DDX23, DDX27, DDX39A, DDX3X, DDX42, DDX46, DDX47, DDX49, DDX5, DDX50, DDX51, DDX52, DDX54, DDX56, DECR2, DEDD, DEDD2, DEF6, DEFB121, DEK, DELE1, DEMA1,
DENND10, DENND1A, DENND1B, DENND1C, DENND2B, DENND3, DENND4A, DENND4B, DENND6B, DENR, DEPDC5, DEPP1, DERL2, DES, DESI2, DET1, DEXI, DFFB, DGAT1, DGAT2, DGCR6L, DGCR8, DGKA, DGKD, DGKG,
DHCR24, DHCR7, DHCR7-DT, DHDDS, DHFR2, DHPS, DHRS1, DHRS12, DHRS13, DHRS2, DHRS4-AS1, DHRS4L2, DHRS7B, DHTKD1, DHX15, DHX16, DHX33, DHX34, DHX8, DHX9, DIABLO, DIAPH1, DIDO1, DIMT1, DIP2A,
DIP2C-AS1, DISP3, DIXDC1, DLC1, DLEU2, DLG2, DLG3, DLG5, DLGAP4, DLL1, DLST, DLX6, DMAP1, DMD, DMGDH, DMKN, DMTN, DMWD, DNAAF19, DNAAF3, DNAH11, DNAH14, DNAH2, DNAH7, DNAJB1,
DNAJB12, DNAJB13, DNAJB14, DNAJB6, DNAJC1, DNAJC11, DNAJC12, DNAJC13, DNAJC16, DNAJC17, DNAJC19, DNAJC2, DNAJC24, DNAJC25, DNAJC25-GNG10, DNAJC27-AS1, DNAJC30, DNAJC4, DNAJC7, DNAJC8, DNAJC9-AS1, DNAL1, DNLZ, DNM1, DNM2,
DNMT3A, DNMT3B, DNPEP, DNPEP-AS1, DNTTIP1, DNTTIP2, DOC2A, DOCK4, DOCK5, DOCK6, DOHH, DOK6, DOP1A, DOP1B, DORIP1, DOT1L, DPAGT1, DPCD, DPF1, DPF2, DPH7, DPM2, DPP3, DPP8, DPP9,
DPY19L1, DPY19L2P3, DPY19L4, DPY30, DPYSL5, DR1, DRAM1, DRAM2, DRAP1, DRC2, DRC4, DRC7, DRD3, DRG2, DSC2, DSP, DSP-AS1, DST, DTD1, DTNBP1, DTWD1, DTWD2, DTYMK, DUS1L, DUS2,
DUSP11, DUSP16, DUSP3, DUSP5, DUSP6, DUSP9, DYM, DYNC1LI1, DYNC1LI2, DYNC2I1, DYNLL1, DYNLL2-DT, DYNLRB2, DYNLT2, DYNLT2B, DZANK1, DZIP3, E2F2, E2F3, E2F4, E2F6, EAPP, EARS2, EBAG9, EBLN3P,
EBPL, ECE1, ECE2, ECHDC2, ECI1, ECT2, EDC3, EDC4, EDEM1, EEA1, EEF1A1, EEF1A1P23, EEF1A1P45, EEF1AKMT2, EEF1AKMT3, EEF1B2, EEF2K, EEFSEC, EEPD1, EFCAB14, EFEMP2, EFHC1, EFL1, EFNA1, EFTUD2,
EGLN3, EGOT, EHBP1, EHD1, EHD2, EHD4, EHHADH, EHMT1, EHMT2, EIF1, EIF1AY, EIF1B, EIF2A, EIF2AK4, EIF2B1, EIF2B3, EIF2B4, EIF2B5, EIF2D, EIF3D, EIF3E, EIF3F, EIF3G, EIF3H, EIF3J,
EIF3J-DT, EIF3M, EIF4A1, EIF4A2, EIF4E, EIF4E2, EIF4EBP2, EIF4ENIF1, EIF4H, EIF5A2, EIPR1, ELAC1, ELANE, ELAPOR1, ELF2, ELF3, ELFN1, ELFN1-AS1, ELK3, ELL, ELL2, ELL3, ELMO2, ELMOD3, ELOA-AS1,
ELOB, ELOVL1, ELOVL2, ELOVL2-AS1, ELOVL3, ELOVL6, ELP1, ELP2, ELP3, EMC1, EMC1-AS1, EMC3, EMC4, EMC6, EMC7, EMC8, EMC9, EME1, EME2, EMG1, EMG1-1, EMID1, EML1, EML2, EML3,
EMX1, ENC1, ENDOG, ENDOV, ENHO, ENKUR, ENO2, ENO3, ENOPH1, ENPP3, ENSA, ENSG00000004866, ENSG00000111850, ENSG00000115239, ENSG00000124224, ENSG00000124593, ENSG00000132204, ENSG00000139323, ENSG00000140650, ENSG00000141979, ENSG00000144455, ENSG00000144785, ENSG00000150526, ENSG00000151327, ENSG00000154874,
ENSG00000156273, ENSG00000158169, ENSG00000159216, ENSG00000162840, ENSG00000163156, ENSG00000164616, ENSG00000166848, ENSG00000168852, ENSG00000169093, ENSG00000170919, ENSG00000172014, ENSG00000174840, ENSG00000176124, ENSG00000176700, ENSG00000177337, ENSG00000178882, ENSG00000179362, ENSG00000180385, ENSG00000181135, ENSG00000182621, ENSG00000183674, ENSG00000184220, ENSG00000186184, ENSG00000186301, ENSG00000186448,
ENSG00000186854, ENSG00000187534, ENSG00000188002, ENSG00000188365, ENSG00000196295, ENSG00000196605, ENSG00000196826, ENSG00000197099, ENSG00000197536, ENSG00000197670, ENSG00000197912, ENSG00000197943, ENSG00000198211, ENSG00000198948, ENSG00000200084, ENSG00000203441, ENSG00000203706, ENSG00000203804, ENSG00000205794, ENSG00000205955, ENSG00000206120, ENSG00000206828, ENSG00000212127, ENSG00000212978, ENSG00000213061,
ENSG00000213160, ENSG00000213204, ENSG00000213228, ENSG00000213486, ENSG00000213735, ENSG00000213888, ENSG00000213904, ENSG00000213946, ENSG00000214106, ENSG00000214347, ENSG00000214439, ENSG00000214559, ENSG00000214646, ENSG00000214900, ENSG00000215086, ENSG00000215110, ENSG00000215154, ENSG00000215158, ENSG00000215380, ENSG00000215483, ENSG00000215838, ENSG00000215878, ENSG00000216519, ENSG00000217372, ENSG00000217801,
ENSG00000217897, ENSG00000218175, ENSG00000218617, ENSG00000220412, ENSG00000223398, ENSG00000223458, ENSG00000223473, ENSG00000223503, ENSG00000223508, ENSG00000223546, ENSG00000223716, ENSG00000223734, ENSG00000223745, ENSG00000223768, ENSG00000223813, ENSG00000224032, ENSG00000224086, ENSG00000224093, ENSG00000224157, ENSG00000224321, ENSG00000224358, ENSG00000224366, ENSG00000224467, ENSG00000224505, ENSG00000224579,
ENSG00000224916, ENSG00000225138, ENSG00000225173, ENSG00000225297, ENSG00000225442, ENSG00000225506, ENSG00000225511, ENSG00000225640, ENSG00000225650, ENSG00000225806, ENSG00000225880, ENSG00000225969, ENSG00000226239, ENSG00000226242, ENSG00000226314, ENSG00000226580, ENSG00000226747, ENSG00000226819, ENSG00000226822, ENSG00000226968, ENSG00000227014, ENSG00000227028, ENSG00000227036, ENSG00000227038, ENSG00000227110,
ENSG00000227195, ENSG00000227236, ENSG00000227370, ENSG00000227482, ENSG00000227492, ENSG00000227540, ENSG00000227589, ENSG00000227634, ENSG00000227671, ENSG00000227702, ENSG00000227775, ENSG00000227790, ENSG00000228201, ENSG00000228274, ENSG00000228288, ENSG00000228293, ENSG00000228327, ENSG00000228432, ENSG00000228512, ENSG00000228616, ENSG00000228624, ENSG00000228782, ENSG00000228839, ENSG00000228903, ENSG00000228933,
ENSG00000229143, ENSG00000229155, ENSG00000229204, ENSG00000229388, ENSG00000229766, ENSG00000229922, ENSG00000229931, ENSG00000229947, ENSG00000230091, ENSG00000230185, ENSG00000230201, ENSG00000230438, ENSG00000230530, ENSG00000230555, ENSG00000230570, ENSG00000230641, ENSG00000230647, ENSG00000230695, ENSG00000230952, ENSG00000231113, ENSG00000231150, ENSG00000231170, ENSG00000231703, ENSG00000231840, ENSG00000231856,
ENSG00000231988, ENSG00000231991, ENSG00000232098, ENSG00000232202, ENSG00000232504, ENSG00000232873, ENSG00000232909, ENSG00000232912, ENSG00000233044, ENSG00000233081, ENSG00000233098, ENSG00000233129, ENSG00000233203, ENSG00000233211, ENSG00000233396, ENSG00000233509, ENSG00000233720, ENSG00000233723, ENSG00000233780, ENSG00000233825, ENSG00000233929, ENSG00000233975, ENSG00000234494, ENSG00000234509, ENSG00000234535,
ENSG00000234688, ENSG00000234690, ENSG00000234997, ENSG00000235020, ENSG00000235354, ENSG00000235371, ENSG00000235494, ENSG00000236307, ENSG00000236318, ENSG00000236347, ENSG00000236352, ENSG00000236447, ENSG00000236514, ENSG00000236519, ENSG00000236527, ENSG00000236643, ENSG00000236751, ENSG00000236816, ENSG00000237027, ENSG00000237073, ENSG00000237166, ENSG00000237193, ENSG00000237227, ENSG00000237298, ENSG00000237494,
ENSG00000237655, ENSG00000237663, ENSG00000237687, ENSG00000237831, ENSG00000237854, ENSG00000238058, ENSG00000238085, ENSG00000238123, ENSG00000238150, ENSG00000238221, ENSG00000238279, ENSG00000238287, ENSG00000238290, ENSG00000239899, ENSG00000240790, ENSG00000241146, ENSG00000241754, ENSG00000242073, ENSG00000242242, ENSG00000242292, ENSG00000242797, ENSG00000243024, ENSG00000243225, ENSG00000243243, ENSG00000243583,
ENSG00000243694, ENSG00000244167, ENSG00000244255, ENSG00000244283, ENSG00000244513, ENSG00000244619, ENSG00000244668, ENSG00000245322, ENSG00000245330, ENSG00000245526, ENSG00000245552, ENSG00000245750, ENSG00000245904, ENSG00000245910, ENSG00000245958, ENSG00000246250, ENSG00000246982, ENSG00000247324, ENSG00000247570, ENSG00000247844, ENSG00000248161, ENSG00000248275, ENSG00000248415, ENSG00000248461, ENSG00000248587,
ENSG00000248652, ENSG00000248740, ENSG00000248925, ENSG00000248926, ENSG00000249472, ENSG00000249540, ENSG00000249572, ENSG00000249673, ENSG00000249679, ENSG00000249898, ENSG00000249956, ENSG00000250061, ENSG00000250222, ENSG00000250299, ENSG00000250678, ENSG00000250770, ENSG00000250910, ENSG00000251026, ENSG00000251079, ENSG00000251118, ENSG00000251131, ENSG00000251164, ENSG00000251357, ENSG00000251685, ENSG00000252211,
ENSG00000253257, ENSG00000253320, ENSG00000253428, ENSG00000253445, ENSG00000253535, ENSG00000253549, ENSG00000253582, ENSG00000253603, ENSG00000253666, ENSG00000253882, ENSG00000253919, ENSG00000254099, ENSG00000254233, ENSG00000254363, ENSG00000254483, ENSG00000254678, ENSG00000254692, ENSG00000254699, ENSG00000254842, ENSG00000254860, ENSG00000254893, ENSG00000254929, ENSG00000254979, ENSG00000255073, ENSG00000255104,
ENSG00000255136, ENSG00000255254, ENSG00000255292, ENSG00000255508, ENSG00000255517, ENSG00000255533, ENSG00000255585, ENSG00000255835, ENSG00000255921, ENSG00000255966, ENSG00000255968, ENSG00000255992, ENSG00000256100, ENSG00000256159, ENSG00000256164, ENSG00000256372, ENSG00000256514, ENSG00000256591, ENSG00000256594, ENSG00000256632, ENSG00000256646, ENSG00000256725, ENSG00000256950, ENSG00000256966, ENSG00000257048,
ENSG00000257052, ENSG00000257135, ENSG00000257287, ENSG00000257303, ENSG00000257379, ENSG00000257489, ENSG00000257512, ENSG00000257767, ENSG00000257800, ENSG00000257808, ENSG00000257839, ENSG00000257878, ENSG00000257921, ENSG00000258010, ENSG00000258017, ENSG00000258101, ENSG00000258186, ENSG00000258285, ENSG00000258404, ENSG00000258446, ENSG00000258465, ENSG00000258504, ENSG00000258527, ENSG00000258539, ENSG00000258591
